positive regulation of mRNA 3'-end processing
Saccharomyces cerevisiae S288C, Gene Ontology annotations

Any process that activates or increases the frequency, rate or extent of mRNA 3'-end processing.

Identifier: GO:0031442
Synonyms: up regulation of mRNA 3'-end processing; up-regulation of mRNA 3'-end processing; upregulation of mRNA 3'-end processing
Parent terms: is a regulation of mRNA 3'-end processing; is a positive regulation of mRNA processing
Regulates: positively regulates mRNA 3'-end processing
Aspect: biological process
Evidence codes: IMP mutant phenotype

Genes annotated directly (1):
- IPA1 (putative polyadenylation protein): involved in, IMP PMID:32009536
